Organism: Rattus norvegicus
Source: Rat Genome Database disease ontology annotations
Evidence codes: ISO sequence orthology

Genes annotated directly (1):
- Sptssa (serine palmitoyltransferase, small subunit A): ISO from OMIM; ISO from ClinVar PMID:36718090

Disease: hereditary spastic paraplegia 90A
A hereditary spastic paraplegia characterized by motor impairment and progressive lower limb spasticity that has material basis in heterozygous mutation in the SPTSSA gene on chromosome 14q13.1.
Identifier: DOID:0070459
Synonyms: autosomal dominant spastic paraplegia 90A; SPG90A
Parent terms: is a autosomal dominant disease; is a hereditary spastic paraplegia
